Organism: Dictyostelium discoideum
Source: Gene Ontology annotations
Aspect: molecular function
Evidence codes: IBA biological aspect of ancestor

Genes annotated directly (1):
- DDB_G0268216 (hypothetical protein): enables, IBA

GO term: DNA polymerase binding
Binding to a DNA polymerase.
Identifier: GO:0070182
Parent terms: is a enzyme binding
